# Serpin family

Organism: Homo sapiens
Source: Harmonizome dataset InterPro Predicted Protein Domain Annotations
Set type: protein domain
Association: protein-protein domain associations by sequence similarity to domain signatures
Measurement: association by computational motif search

Genes (36):
- AGT (angiotensinogen)
- HMSD (histocompatibility minor serpin domain containing)
- SERPINA1 (serpin family A member 1)
- SERPINA10 (serpin family A member 10)
- SERPINA11 (serpin family A member 11)
- SERPINA12 (serpin family A member 12)
- SERPINA3 (serpin family A member 3)
- SERPINA4 (serpin family A member 4)
- SERPINA5 (serpin family A member 5)
- SERPINA6 (serpin family A member 6)
- SERPINA7 (serpin family A member 7)
- SERPINA9 (serpin family A member 9)
- SERPINB1 (serpin family B member 1)
- SERPINB10 (serpin family B member 10)
- SERPINB11 (serpin family B member 11)
- SERPINB12 (serpin family B member 12)
- SERPINB13 (serpin family B member 13)
- SERPINB2 (serpin family B member 2)
- SERPINB3 (serpin family B member 3)
- SERPINB4 (serpin family B member 4)
- SERPINB5 (serpin family B member 5)
- SERPINB6 (serpin family B member 6)
- SERPINB7 (serpin family B member 7)
- SERPINB8 (serpin family B member 8)
- SERPINB9 (serpin family B member 9)
- SERPINC1 (serpin family C member 1)
- SERPIND1 (serpin family D member 1)
- SERPINE1 (serpin family E member 1)
- SERPINE2 (serpin family E member 2)
- SERPINE3 (serpin family E member 3)
- SERPINF1 (serpin family F member 1)
- SERPINF2 (serpin family F member 2)
- SERPING1 (serpin family G member 1)
- SERPINH1 (serpin family H member 1)
- SERPINI1 (serpin family I member 1)
- SERPINI2 (serpin family I member 2)

Link: https://www.ebi.ac.uk/interpro/entry/IPR000215
